Organism: Mus musculus
Source: miEAA, miRWalk GO mature

microRNAs (6):
- mmu-miR-149-5p
- mmu-miR-17-5p
- mmu-miR-181a-5p
- mmu-miR-425-5p
- mmu-miR-541-5p
- mmu-miR-9-5p

microRNA set: GO0042445 hormone metabolic process
